Organism: Dictyostelium discoideum
Source: Gene Ontology annotations
Aspect: biological process
Evidence codes: IBA biological aspect of ancestor

Genes annotated directly: involved in, IBA (4):
DDB_G0279263, DDB_G0293300, DDB_G0274195, DDB_G0279223

Further genes annotated to more specific terms (6):
- cut5 (BRCT domain-containing protein)
- DDB_G0269744 (hypothetical protein)
- DDB_G0279177 (hypothetical protein)
- hus1 (checkpoint clamp complex protein)
- mre11 (3'-5' exonuclease)
- rad17 (hypothetical protein)

GO term: mitotic G2/M transition checkpoint
A cell cycle checkpoint that detects and negatively regulates progression from G2 to M phase as part of a mitotic cell cycle.
Identifier: GO:0044818
Parent terms: is a mitotic cell cycle checkpoint signaling; is a negative regulation of G2/M transition of mitotic cell cycle
Child terms with annotated genes: mitotic G2 DNA damage checkpoint signaling (3); mitotic DNA replication checkpoint signaling (4)
